Curated gene-disease associations, DisGeNET
Organism: Homo sapiens

STAPES ANKYLOSIS WITH BROAD THUMB AND TOES (disorder): NOG
STEEL SYNDROME: COL27A1
STICKLER SYNDROME, TYPE II (disorder): COL11A1
STICKLER SYNDROME, TYPE IV: COL9A1
STICKLER SYNDROME, TYPE V: COL9A2
STING-ASSOCIATED VASCULOPATHY, INFANTILE-ONSET: STING1
STOMATOCYTOSIS I: RHAG
STRIATAL DEGENERATION, AUTOSOMAL DOMINANT 2: PDE10A
STRIATONIGRAL DEGENERATION, CHILDHOOD-ONSET: VAC14
STRIATONIGRAL DEGENERATION, INFANTILE (disorder): NUP62, ADAR, ATP6
STUVE-WIEDEMANN SYNDROME: LIFR
SUDDEN CARDIAC FAILURE, ALCOHOL-INDUCED: PPA2
SUDDEN CARDIAC FAILURE, INFANTILE: PPA2
SURF1-related Charcot-Marie-Tooth disease type 4: SURF1
SURFACTANT METABOLISM DYSFUNCTION, PULMONARY, 2 (disorder): SFTPC
SURFACTANT METABOLISM DYSFUNCTION, PULMONARY, 5: CSF2RB
SVEINSSON CHORIORETINAL ATROPHY: TEAD1
SWEENEY-COX SYNDROME: TWIST1
SYMPHALANGISM, PROXIMAL: NOG, GDF5
SYMPHALANGISM, PROXIMAL, 1A: NOG, GDF5
SYMPHALANGISM, PROXIMAL, 1B: GDF5, DMP1
SYNDACTYLY, TYPE III: GJA1
SYNOVITIS, GRANULOMATOUS, WITH UVEITIS AND CRANIAL NEUROPATHIES (disorder): NOD2
SYSTEMIC LUPUS ERYTHEMATOSUS, SUSCEPTIBILITY TO, 11: STAT4
Saccharopine dehydrogenase deficiency: AASS
Saccharopinuria: AASS
Saccular Aneurysm: MMP1
Sacral Agenesis Syndrome: FUZ, VANGL1
Sacral defect and anterior sacral meningocele: VANGL1, PCSK5
Sacral dysgenesis: PAM16
Sacroiliitis: POMC
Saethre-Chotzen Syndrome: TWIST1, FGFR2, FGFR3
Saethre-Chotzen Syndrome with Eyelid Anomalies: TWIST1
Sagittal Sinus Thrombophlebitis: F5, PLAU, PROS1
Sagittal Sinus Thrombosis: F5, PLAU, PROS1
Salcedo syndrome: LMX1B
Salivary Gland Pleomorphic Adenoma: PLAG1, HMGA2
Salmonella Infections, Animal: IFNG, CXCL8
Sandhoff Disease: HEXB
Sandhoff Disease, Adult Type: HEXB
